Gene set: GOBP_RRNA_TRANSCRIPTION
Species: Homo sapiens
Database: MSigDB 2026.2.Hs, GO biological process
Description: rRNA transcription
Exact source: GO:0009303

Members (43):
POLR2L, PIH1D1, POLR1F, SIRT7, POLR2E, POLR2K, GTF3C1, POLR2H, MACROH2A2, POLR1H, POLR1A, TAF1B, POLR1G, NIFK, CREBBP, ANG, SMARCA4, POLR1C, PWP1, POLR1D, TCOF1, IPPK, GTF3C4, GTF3C2, CAVIN1,
SMARCB1, GTF3C3, BRF1, NUCLEOLIN, MACROH2A1, NOL11, DDX11, TOP1, GTF3C6, POLR2F, NOP53, GTF3A, MARS1, SPIN1, POLR1E, GTF3C5, MTOR, POLR1B
